Organism: Homo sapiens
Source: Enrichr library ARCHS4 Kinases Coexp
Set type: genes whose expression correlates most with the named gene across public RNA-seq samples
Resource: http://amp.pharm.mssm.edu/archs4

Genes (299):
CD48, RAB27A, PTPN6, PSMB9, SELPLG, MYL12A, CD3E, GPRIN3, TRBC1, C16orf54, RP11-274E7.2, LTB, CXCR6, ARPC2, SKAP1, LCK, ITSN2, CXCR3, GIMAP2, CD8A, BTN3A3, GNLY, CKLF, NFKBIZ, CD3G,
ITGA4, PTPRE, KLRC1, PTPN7, TRAT1, IVNS1ABP, ICOS, TREM1, AOAH, SH3BGRL3, TRAC, PRF1, LPXN, GIT2, CLEC12A, IL7R, AKNA, LAIR2, PSTPIP1, DOCK2, GMFG, ATP11B, CMAHP, CLEC2D, LCP1,
PIK3IP1, GPSM3, SORL1, CTB-133G6.1, CDC42SE2, MEFV, GPR65, NCR3, SLC12A6, CLEC7A, SMCHD1, ATXN7, AKAP13, RIPOR2, PTPN22, NLRC5, RNF149, SELL, TLR1, GIMAP7, LSP1, ARHGAP9, CEACAM21, PTPRC, ERN1,
DUSP1, CTD-2207O23.3, TRBV3-1, KLRC2, GPR174, FGL2, TXNIP, PRR13, TBC1D10C, GBP2, MCTP2, TLR4, TRBJ1-5, PRKCH, CD27, LNPEP, FYB1, GIMAP6, ADGRE5, IL32, PSD4, MAP3K8, HECA, STK4, CD28,
CD53, NFKBIA, DOK2, LAPTM5, DOCK8, KLF6, NCKAP1L, CTSS, STK10, THEMIS, PAG1, SEMA4D, DOCK11, CCL4L2, P2RY10, TSC22D3, GLIPR1, RASSF3, MCL1, ITK, CXCR4, PARVG, PIK3CG, DEF6, LRRFIP1,
SCML4, ALOX5AP, GSTK1, RIPK3, LAG3, ERAP2, ARHGAP15, SRGN, TNFAIP3, TRAJ45, AC013264.1, LCP2, B2M, LAX1, CST7, NKG7, SH2D2A, DPYD, TXK, ACAP1, IKZF1, IL2RA, DENND2D, TRAV29DV5, APOBEC3G,
ANKRD44, VNN2, DOCK10, OSTF1, ID2, ARAP2, H3-5, THEMIS2, CYLD, SSH2, HLA-E, CD69, FGD3, SASH3, CD3D, ITGAL, MNDA, SAMSN1, LAT, STX11, CTLA4, SYNE3, ICAM3, CD247, ARL6IP5,
CCL5, TMSB4XP1, TAGAP, APBB1IP, DOCK5, LRRK2, GPR171, SNX20, C1orf56, CD96, HAVCR2, CTSW, CMTM6, HCLS1, RASAL3, ELF1, SP140, ETS1, EVI2B, AD000671.6, SP100, SAMHD1, SIRPG, GZMA, PBXIP1,
TMEM154, RESF1, EVI2A, INPP5D, IL17RA, CLEC2B, CD52, RCSD1, TRAF3IP3, JAK1, MSL3, ZAP70, GIMAP5, RAP1B, PTPRCAP, SP110, LYST, RASSF2, SLFN5, DAZAP2, LST1, CARD8, STAT4, ADCY7, TLR8,
RP11-75L1.2, PYHIN1, RBL2, APOBEC3C, CTD-2370N5.3, PIM2, PARP8, TRIM38, GVINP1, BIN2P1, RASSF5, IFI16, SYTL3, CYTH1, IKZF3, EMB, MAP3K1, BTN3A1, JAML, NLRC3, ATM, SLA, SEPTIN1, RPS26P31, ARHGEF6,
GIMAP1, TLR6, TC2N, TRBC2, FLI1, USP15, TRAJ28, GOLGA5P1, IL16, MBNL1, TRBJ2-6, ARHGAP30, RP11-777J24.1, HNRNPKP2, GIMAP4, CDC42SE1, LIMD2, TRAJ47, RP11-705C15.2, CASP4, CD2, CASP1, NIBAN1, TRIM22, BTG1,
SIT1, PIK3CD, SH3KBP1, IRAK3, IL10RA, JAK3, IRF1, HCST, TRBV6-1, TRAF5, CASP8, IL2RG, WIPF1, RP11-1094M14.8, TRAV12-2, PIP4K2A, TMEM71, ARHGDIB, ARHGAP25, TMC8, PSMB8, TRANK1, CCR2, PLCB2

Gene list: STK17B human kinase ARCHS4 coexpression
